Organism: Bos taurus
Source: Gene Ontology annotations
Aspect: biological process
Evidence codes: IBA biological aspect of ancestor; IEA electronic annotation; ISS sequence or structural similarity

Genes annotated directly (2):
- ARV1 (ARV1 homolog, fatty acid homeostasis modulator): involved in, IEA; ISS
- TTC39D (tetratricopeptide repeat domain 39D): involved in, IBA

Genes annotated directly: involved in, IEA (5):
- ACADVL (acyl-CoA dehydrogenase very long chain)
- APOE (apolipoprotein E)
- DGKQ (diacylglycerol kinase theta)
- LDLR (low density lipoprotein receptor)
- TTC39B (tetratricopeptide repeat domain 39B)

Further genes annotated to more specific terms (16):
- APOA1 (apolipoprotein A1)
- AQP8 (aquaporin 8)
- ERLIN1 (ER lipid raft associated 1)
- ERLIN2 (ER lipid raft associated 2)
- FGF1 (fibroblast growth factor 1)
- GH1 (growth hormone 1)
- GNAI1 (G protein subunit alpha i1)
- INSIG1 (insulin induced gene 1)
- LPCAT3 (lysophosphatidylcholine acyltransferase 3)
- MARCHF6 (membrane associated ring-CH-type finger 6)
- MBTPS2 (membrane bound transcription factor peptidase, site 2)
- PAQR3 (progestin and adipoQ receptor family member 3)
- PRKACA (protein kinase cAMP-activated catalytic subunit alpha)
- SCAP (SREBF chaperone)
- SREBF1 (sterol regulatory element binding transcription factor 1)
- SREBF2 (sterol regulatory element binding transcription factor 2)

GO term: regulation of cholesterol metabolic process
Any process that modulates the rate, frequency, or extent of cholesterol metabolism, the chemical reactions and pathways involving cholesterol, cholest-5-en-3 beta-ol, the principal sterol of vertebrates and the precursor of many steroids, including bile acids and steroid hormones.
Identifier: GO:0090181
Parent terms: is a regulation of steroid metabolic process; is a regulation of small molecule metabolic process
Regulates: regulates cholesterol metabolic process
Child terms with annotated genes: regulation of cholesterol biosynthetic process (16); positive regulation of cholesterol metabolic process (11); negative regulation of cholesterol metabolic process (5)
